cytokine binding
Canis lupus familiaris, Gene Ontology annotations

Binding to a cytokine, any of a group of proteins that function to control the survival, growth and differentiation of tissues and cells, and which have autocrine and paracrine activity.

Identifier: GO:0019955
Parent terms: is a protein binding
Child terms with annotated genes: chemokine binding (35); interferon binding (1); interleukin-1 binding (5); interleukin-11 binding (3); interleukin-12 binding (2); interleukin-17 binding (1); interleukin-2 binding (3); interleukin-6 binding (2); interleukin-9 binding (1); macrophage migration inhibitory factor binding (2); BMP binding (18); interleukin-18 binding (1); interleukin-16 binding (1); interleukin-20 binding (3); interleukin-22 binding (1); interleukin-23 binding (2); tumor necrosis factor binding (6); transforming growth factor beta binding (13); ciliary neurotrophic factor binding (1)
Aspect: molecular function
Evidence codes: IBA biological aspect of ancestor; IEA electronic annotation; ISS sequence or structural similarity

Genes annotated directly (1):
- KIT (KIT proto-oncogene, receptor tyrosine kinase): enables, IEA; ISS

Genes annotated directly: enables, IBA; IEA (6):
- TNFRSF11A (TNF receptor superfamily member 11a)
- IL31RA (interleukin 31 receptor A)
- LIFR (LIF receptor subunit alpha)
- IL12RB1 (interleukin 12 receptor subunit beta 1)
- PRLR (prolactin receptor)
- CRLF1 (cytokine receptor like factor 1)

Genes annotated directly: enables, IBA (11):
OSMR IL13RA1 IL23R IL12RB2 CSF2RA IL5RA LOC100686341 CRLF2 LEPR IL13RA2 GHR

Genes annotated directly: enables, IEA (13):
- BGN (biglycan)
- CCR2 (C-C motif chemokine receptor 2)
- CNTFR (ciliary neurotrophic factor receptor)
- CSF1R (colony stimulating factor 1 receptor)
- CSF3R (colony stimulating factor 3 receptor)
- CXCR4 (C-X-C motif chemokine receptor 4)
- FZD4 (frizzled class receptor 4)
- GBP1 (guanylate binding protein 1)
- IFNAR1 (interferon alpha and beta receptor subunit 1)
- IFNAR2 (interferon alpha and beta receptor subunit 2)
- IFNGR1 (interferon gamma receptor 1)
- IL6R (interleukin 6 receptor)
- IL6ST (interleukin 6 cytokine family signal transducer)

Further genes annotated to more specific terms (87):
- A0A8I3SA57
- A2M (alpha-2-macroglobulin)
- ACKR1 (atypical chemokine receptor 1)
- ACKR3 (atypical chemokine receptor 3)
- ACKR4 (atypical chemokine receptor 4)
- ACKR5 (atypical chemokine receptor 5)
- ACVR1 (activin A receptor type 1)
- AGTR1 (angiotensin II receptor type 1)
- AGTR2 (angiotensin II receptor type 2)
- BDKRB1 (bradykinin receptor B1)
- BDKRB2 (bradykinin receptor B2)
- BMPR1A (bone morphogenetic protein receptor type 1A)
- BMPR2 (bone morphogenetic protein receptor type 2)
- CCR1 (chemokine (C-C motif) receptor 1)
- CCR10 (C-C motif chemokine receptor 10)
- CCR3 (C-C motif chemokine receptor 3)
- CCR4 (C-C motif chemokine receptor 4)
- CCR5 (C-C motif chemokine receptor 5)
- CCR6 (C-C motif chemokine receptor 6)
- CCR7 (C-C motif chemokine receptor 7)
- CCR9 (C-C motif chemokine receptor 9)
- CCRL2 (C-C motif chemokine receptor like 2)
- CD4 (CD4 molecule)
- CD74 (CD74 molecule)
- CER1 (cerberus 1, DAN family BMP antagonist)
- CHRD (chordin)
- CHRDL1 (chordin like 1)
- CHRDL2 (chordin like 2)
- COMP (cartilage oligomeric matrix protein)
- COPS5 (COP9 signalosome subunit 5)
- CX3CR1 (C-X3-C motif chemokine receptor 1)
- CXCR2 (C-X-C motif chemokine receptor 2)
- CXCR3 (C-X-C motif chemokine receptor 3)
- CXCR5 (C-X-C motif chemokine receptor 5)
- CXCR6 (C-X-C motif chemokine receptor 6)
- ENG (endoglin)
- GDF5 (growth differentiation factor 5)
- GPR25 (G protein-coupled receptor 25)
- GREM1 (gremlin 1, DAN family BMP antagonist)
- GREM2 (gremlin 2, DAN family BMP antagonist)
- HJV (hemojuvelin BMP co-receptor)
- HMGB1 (high mobility group box 1)
- IL11RA (interleukin 11 receptor subunit alpha)
- IL12A (interleukin 12A)
- IL12B (interleukin 12B)
- IL18R1 (interleukin 18 receptor 1)
- IL1R1 (interleukin 1 receptor type 1)
- IL1R2 (interleukin 1 receptor type 2)
- IL1RN (interleukin 1 receptor antagonist)
- IL20RA (interleukin 20 receptor subunit alpha)
- IL20RB (interleukin 20 receptor subunit beta)
- IL22RA1 (interleukin 22 receptor subunit alpha 1)
- IL22RA2 (interleukin 22 receptor subunit alpha 2)
- IL2RA (interleukin 2 receptor subunit alpha)
- IL2RB (interleukin 2 receptor subunit beta)
- IL2RG (interleukin 2 receptor subunit gamma)
- IL9R (interleukin 9 receptor)
- ITGA4 (integrin subunit alpha 4)
- ITGAV (integrin subunit alpha V)
- ITGB1 (integrin subunit beta 1)
- KLHL20 (kelch like family member 20)
- LOC102152602 (uncharacterized LOC102152602)
- LOC111093726 (uncharacterized LOC111093726)
- LRRC32 (leucine rich repeat containing 32)
- LTBP1 (latent transforming growth factor beta binding protein 1)
- LTBP3 (latent transforming growth factor beta binding protein 3)
- LTBP4 (latent transforming growth factor beta binding protein 4)
- MMP8 (matrix metallopeptidase 8)
- NBL1 (NBL1, DAN family BMP antagonist)
- NRROS (negative regulator of reactive oxygen species)
- RXFP3 (relaxin family peptide receptor 3)
- SCUBE3 (signal peptide, CUB domain and EGF like domain containing 3)
- SOST (sclerostin)
- TGFB3 (transforming growth factor beta 3)
- TGFBR2 (transforming growth factor beta receptor 2)
- TGFBR3 (transforming growth factor beta receptor 3)
- TMC8 (transmembrane channel like 8)
- TNFRSF1A (TNF receptor superfamily member 1A)
- TNFRSF1B (TNF receptor superfamily member 1B)
- TRAF2 (TNF receptor associated factor 2)
- TRIM16 (tripartite motif containing 16)
- UCMA (upper zone of growth plate and cartilage matrix associated)
- VASN (vasorin)
- WFIKKN1 (WAP, follistatin/kazal, immunoglobulin, kunitz and netrin domain containing 1)
- WFIKKN2 (WAP, follistatin/kazal, immunoglobulin, kunitz and netrin domain containing 2)
- XCR1 (X-C motif chemokine receptor 1)
- ZFP36 (ZFP36 ring finger protein)
